Organism: Homo sapiens
Source: Enrichr library Rummagene kinases
Set type: gene sets mined from supplementary tables of open-access papers
Resource: https://rummagene.com/

Genes (596):
RAB11FIP1, COL25A1, MMS19, GFPT1, ARHGAP23, NR1H3, TAF1A, RBL1, PPA2, SENP1, MGA, GBP3, CYP20A1, GEMIN8, SPAG16, PITPNM2, TRIP10, SLC35D4, FOXM1, SH3YL1, ATP6V1H, FLNA, PRC1, PLAGL1, DDI2,
STIL, STIMATE, PACSIN2, PGF, COL13A1, MEGF6, PDCD1LG2, PPP3CC, MYH10, TOR2A, SLC37A4, NUP62, GOLM2, PAK3, SLC1A4, ALDOA, MTA1, FES, HAUS4, SMARCA1, LMO7, SAXO6, STAP2, MINDY1, EPB41L2,
AFAP1L2, DMD, IFT20, SLC44A3, TMEM260, ACIN1, SDK2, IFT80, EXOC7, ACOT11, TRIM16L, WNK1, SCAMP5, TRIM26, ZNF880, ZDHHC16, COG1, UBA3, LRCH3, OCA2, CMC1, PPFIBP1, ZDHHC20, UBE4B, POSTN,
CDC42SE1, ZDHHC3, MPDZ, TJP2, ANK1, PCM1, ELN, CACHD1, TYK2, USP16, ASH2L, APH1B, ZNF562, TRIM59, ZNF618, MED15, WDR53, CLIP2, ZNF507, ADD1, USP41P, TACC2, MTMR1, SHF, CTIF,
SYNE1, ABCC9, PPP2R5E, STRADA, ATP11A, MARK2, SYPL2, ADGRF5, PALLD, DNAJC27, RAB11FIP3, CMYA5, ARFIP1, BRD8, RTN3, LIPE, USP21, MUSTN1, ATXN7, OSBPL9, PRMT1, TNIK, RNF130, IFT38, IL4I1,
UNKL, DENND4C, DMTF1, KIF13A, DOCK7, CC2D2A, NMNAT3, MLLT1, TCF12, ARHGEF11, SORBS1, CAPN7, RPS6KA3, PPIP5K2, MEF2D, ZMYND11, ZNF362, NRDE2, CLDN12, FBXO16, DNM2, CCDC171, RLF, TRMT1, JAKMIP2,
EPB41L1, NAV1, MYO9A, TRA2A, ZSCAN29, PTPRM, LAS1L, APLP2, CENPE, MADD, EXOC3L1, GBP2, OSBPL3, TMEM67, SMAP1, PARP11, LIMS1, VAV2, CLEC16A, NUP42, PDE7A, RFT1, KALRN, PICALM, RALGAPA2,
CHEK2, RHOT1, CARM1, PTS, AP2B1, STAG2, TJAP1, FBXW11, SPTAN1, CROCC, IRAK4, BAG4, CADPS2, ECHDC1, GRK3, CDKL1, ARHGEF40, ELK1, FBXO25, POLK, AP1B1, CSNK1G3, SECISBP2L, NDEL1, TKT,
XIRP2, TAB3, RCE1, MYL6, SVIL, SH3PXD2A, ELMO2, DMXL2, USPL1, DNAJC25-GNG10, PLEKHA4, APBB2, MYO5A, PBRM1, NKAIN4, IKBKE, PALM2AKAP2, PFKFB3, CAST, ARNT, ZNF266, NPNT, LRRFIP2, CASP2, TRMT13,
ABI2, TTF1, GBP1, DMAC2, SMG7, SLC9A9, SRRM2, TADA2A, IGSF1, MAGI1, KIF1B, SORBS2, MOV10, PTPN13, NXPE3, PPT2, ANKRD9, SREBF1, EPN2, PPHLN1, NDUFAF5, ZNF561, GAPVD1, ARSG, USP28,
RBCK1, FIP1L1, PDLIM5, R3HDM2, RO60, NEK3, AGTPBP1, PRDM15, ATP8A1, MYBPC1, PPFIA1, THEM4, TPD52L2, SLC9D1, RBM41, NADK2, MBD1, STRN3, KANSL3, RHOT2, GOPC, MBTD1, AAAS, DRC8, TRIM16,
NEK1, SSBP3, CCDC34, NUMA1, MDC1, PATZ1, APIP, FBXL4, TRAPPC2, USP8, CTNND1, ARHGEF1, CERS5, ANKRD13C, LAMP2, PTK2, ARMCX5, RALGPS2, VWA5A, AP2A1, ACOT9, TMEM263, MBNL2, SLC25A25, OBSCN,
CDCA7, CDCA3, ARHGAP12, MEAF6, LRP8, MAST4, TNRC6A, STX3, NEO1, DPP4, GMIP, GPCPD1, FRMD4B, USP54, MYH7B, TNNT3, SUSD1, CDC14C, ERC1, MKNK1, WASHC2A, NAV3, NEDD1, CDC14B, TCF7,
ROBO1, FAM168A, WASF3, ADAT2, BMAL1, TCERG1, FLNC, ITIH4, PARD3, TEAD1, PTCH1, MATCAP1, ZFTA, ESRP1, ARRB1, SCRN3, RFC5, SYNGAP1, SOCS7, ZBTB37, SLC35A3, IP6K2, BIN1, ZNF827, CHRNA1,
TEP1, DAG1, PUS7L, BCAS1, SPECC1, CARF, CYRIA, TANC2, SPAST, PDLIM2, AXL, SMPDL3A, USO1, R3HDM1, PAPOLA, CLK4, ERI2, PLA2G6, MAP4K4, ANTKMT, GLIS3, SMG1, MAP3K4, TRAM1, ADGRD1,
GOLGA4, PCSK5, ATP2B4, PPP3CA, SEC24C, SEC24B, DOP1A, TPK1, METTL26, PALM, FAM13A, DNM1L, NRXN3, ADGRL2, UBQLN1, BLTP1, CLK1, DNAJC25, WASHC2C, ALG14, ANO8, RPN2, CTNNB1, RECK, OSBPL6,
FNIP1, ARVCF, RBFOX2, LIN9, COA8, MAPK15, FGFR4, SYNPO2L, DZIP1, ARHGEF10, TRIM35, TRDN, CSDE1, NTM, KNTC1, INTS12, NHSL1, PHLDB1, PAXX, ARHGAP17, TBC1D23, CRTC2, AACS, ARHGEF7, SOS1,
MYOM1, MYO19, KLHL24, ATP9B, VRK2, PRUNE2, RALGAPA1, ANK2, HIBCH, PRRX1, GUCD1, ANKS6, GIN1, SPART, RBFOX1, BCHE, PWWP2A, GNB1L, FIGNL1, ADGRB2, HPS1, SLC7A2, ARHGEF12, AKAP11, ADGRG6,
MACROH2A1, GRK4, PPIL3, NVL, MAPDA, XPNPEP3, USP3, NAPB, USP18, PITPNC1, RIPK2, PCSK6, FBN1, MYLK, SPATA6, ENAH, PDLIM7, GSN, LTBP1, NR2C2AP, CD47, MXRA7, FLNB, SYNRG, EXOSC3,
SLAIN1, RGS12, BBX, RTEL1, DCXR, SCARB1, ERC2, EYA3, FEZ2, DLG2, WDSUB1, TPM1, HM13, PBX1, PCDH19, BTRC, DTNB, FRAS1, GEN1, RNH1, FMNL3, PI4KB, LRP1B, ANK3, NCOA3,
LIMCH1, TSEN2, ATP2B1, NOTCH1, RALYL, PACRGL, TTLL11, SYTL5, SCAI, EFCAB14, ASCC2, MEGF10, NOD1, MICAL2, LMBR1, SCUBE2, ZC3H4, USP25, DNMT3B, FKBP1B, ZFP62, NPRL3, LIN7B, TTLL5, SPATA18,
ATE1, DEPDC5, RIPK1, NBEA, TMEM63B, FAM135A, GLMP, ADD3, PLCH1, SPAG9, NCAPG2, CALD1, MGRN1, EFNA1, FMNL1, PPP1R12A, CEP164, PDE4DIP, SLC44A2, ARHGAP39, DCAF6, SLC3A2, PLCD1, DOCK9, ZFYVE21,
FAM184A, PKN2, PLOD2, MBNL1, DNAJB4, ZNF397, CTTN, ZNF605, RREB1, ZFYVE9, ZFYVE16, PPP2R3C, DDHD1, PAN3, NUDT17, SLC4A7, BIRC6, ZSCAN21, PIK3IP1, MARK3, CBX8, FAM114A1, PTPRS, SOBP, ZNF25,
PAM, KLHDC10, SETD4, PRDM8, CEP350, KIFC3, ABHD11, CADM1, TARBP1, KIAA1217, PIKFYVE, RPS6KA6, CCT6B, TNS2, ARHGAP32, ABLIM2, ABLIM1, PPP2R3A, TEPSIN, MCM9, SUCO

Gene set: PMC8682758-table S5 ddab218.xlsx-DM1 Vs WT - 696 DSEs-gene Symbol DMPK
Study: PMC8682758
